Organism: Homo sapiens
Source: DisGeNET, all sources
Class: Disease or Syndrome

Score 0.3 or more (3):
- GDF6 (growth differentiation factor 6)
- MEOX1 (mesenchyme homeobox 1)
- GDF3 (growth differentiation factor 3)

Score 0.1 to 0.3 (5):
KMT2A, MYH3, TBX2, DKK1, MYO18B

Score below 0.1, mostly text-mined (4):
PAX1, GDF1, RPS19, NOG

Disease: Klippel-Feil Syndrome
UMLS: C0022738
